# abnormal midbrain-hindbrain boundary development

Organism: Mus musculus (genes given as human orthologs)
Source: Harmonizome dataset MPO Gene-Phenotype Associations
Set type: phenotype
Association: gene-phenotype associations from phenotyping studies of knockout mice
Measurement: association by various assays depending on phenotype

anomaly in the formation of the midbrain-hindbrain domain, comprised of the mesencephalic vesicle and the first rhombencephalic vesicle at early somitogenesis stages; an organizing center at the boundary patterns the midbrain and hindbrain primordia of the neural plate (Mammalian Phenotype Ontology, MP_0004096)

Genes (9):
SSBP3, LMX1B, HIRA, MID1, HESX1, GBX2, WNT1, OTX2, HSD17B7

Link: http://www.informatics.jax.org/searches/Phat.cgi?id=MP:0004096
